microRNA set: myoblast fate commitment (GO:0048625)
Species: Mus musculus
Database: miEAA, GO Annotations indirect mature

microRNAs (30):
mmu-miR-1187, mmu-miR-1198-5p, mmu-miR-124-3p, mmu-miR-148a-3p, mmu-miR-155-5p, mmu-miR-17-5p, mmu-miR-1892, mmu-miR-210-3p, mmu-miR-344d-3p, mmu-miR-344e-3p, mmu-miR-362-5p, mmu-miR-410-3p, mmu-miR-466a-5p, mmu-miR-466d-5p, mmu-miR-466e-5p, mmu-miR-466f-3p, mmu-miR-466h-5p, mmu-miR-466i-5p, mmu-miR-466j, mmu-miR-466k, mmu-miR-466l-5p, mmu-miR-466m-5p, mmu-miR-466n-5p, mmu-miR-466p-5p, mmu-miR-511-3p,
mmu-miR-5120, mmu-miR-669m-5p, mmu-miR-703, mmu-miR-741-3p, mmu-miR-9-5p
